Transcription factor: XPA (XPA, DNA damage recognition and repair factor)
Species: Homo sapiens
Database: ChEA3 tissue library, pancreas
Content: genes co-expressed with the factor in samples of this tissue

Co-expressed genes (300):
MED30, MCUB, MRPS18C, SPIN2B, PPA2, NDUFAF6, RNF113A, NCBP2AS2, METTL23, MED10, NOL7, PET117, TBPL1, MRPL40, SS18L2, FRG1, LSM1, NDUFS4, COMMD1, NDUFA6, CDC26, DGUOK, NDUFV2, DNAJC19, TMEM11,
NDUFAF8, FAIM, DTD1, MED7, CISD2, LSM3, IDNK, C18ORF21, SRP19, BOLA3, UQCC5, BUD31, SEM1, NUDCD2, LSM6, SNRNP27, COA5, LINC00674, SKP1, DUSP11, CCNH, RPL26L1, ANAPC10, HINT2, ING2,
ENY2, POLR2F, TEFM, RFESD, METTL5, NXT1, NDUFA2, SURF2, STX8, PYURF, MTHFD2L, TTC32, TMEM220, SLIRP, SCNM1, ATP5PF, MITD1, LAMTOR4, ARPC5L, NDUFA7, MIF4GD, SWI5, IMMP2L, UQCRFS1, POLR2I,
MRPL50, MRPL22, CHIC2, ATP6V1F, UQCR11, NDUFS6, TMEM70, GTF3A, TSTD3P, ATG3, MRPL13, RBX1, CTD-2006C1.13, COPS9, FMC1, SRI, DPY30, NSMCE2, UQCRQ, B9D2, EXOSC3, SARNP, SNRPD1, XTBD1, CIRSR,
PET100, ANKRD39, CMC2, TSLIG1, PBDC1, COX5B, LIPT1, GNG10, CMC1, MTLN, C1D, PTRHD1, GTF3C6, FXN, EMC6, SETD9, POLR2J, ELAC1, APOO, RPS15, LSM10, PTRH1, POP7, RHEB, UQCR10,
EIF1B, ZNG1B, MCEE, MRPL18, DCTN6, PIN4, COX6C, SURF1, ZNF599, GADD45GIP1, THOC7, ACP1, STMP1, MPC1, POP4, PSMG2, NDUFAF2, IFT25, NHP2, NDUFC1, ATPAF2, MORN2, RPP21, VCF2, UXT,
SRA1, GET1, POMP, NDUFB2, DCXR, STAG3L4, KGD4, NFU1, NDUFA8, MRPL36, TRAPPC5, GTPBP8, RP11-80H18.3, SMIM26, SMIM11B, MRPL47, PHF7, COX7C, TRAPPC2B, C19orf73, ATOX1, DDT, SNRPG, UBE2F, EIF4EBP3,
CWC15, CWC27, LSM7, FSAF1, RPA3, DGCR6L, TMEM60, NDUFB6, YAE1, SOD1, CHCHD6, ZCCHC10, CTD-2510F5.6, NDUFA12, ZNF830, EAPP, MED31, MAGOHB, MRPL34, LSM8, MIEN1, TMEM160, COX6B1, ZNF563, KIF9,
MRPL54, CHMP4A, TMA7, FBXO4, RP11-434D12.1, NDUFB3, RNF7, NDUFB11, RBM34, C19orf53, THAP1, MPLKIP, TTC1, ZSWIM7, ATP5MJ, ANAPC11, MTRES1, HSCB, MTX2, MRPS31, MRPL53, WASHC3, MRPL32, CRYZL1, ASF1A,
DBI, SSBP1, RPP38, PEX39, NAA38, CRBN, EXOSC1, ADPRM, SMIM8, C22orf39, CDKN2D, RP9, RBMX2, TCEAL1, PDCL3, HINT1, EMC4, PDCD5, AIMP1, HSBP1L1, BLVRA, TPRKB, ORMDL1, POLR3GL, RAD51C,
ZNF226, CCDC28A, CCDC59, MRPS28, SMIM20, AK6, MKKS, SMIM19, ATP5IF1, B9D1, LIAS, LL22NC03-80A10.6, NIPSNAP3A, LIN7B, FAM174A, GIN1, DYNLT2B, PSMD7, SUMO1, BET1, HMGN3, PRR34, GTF2A2, DYNLT1, HIGD2A,
RANGRF, ANKRA2, TEX30, SDHAF1, SYF2, ZNHIT3, MRPS14, TMEM14B, SERF1B, ZNG1C, MALSU1, ARV1, IFT20, PIP4P2, TOMM6, KATNA1, NDUFB5, PINX1, HMGN5, PRRG3, TAF9, ZNF706, TXNL1, SRP14, MRPS17
